Organism: Xenopus laevis
Source: Gene Ontology annotations
Aspect: biological process
Evidence codes: IEA electronic annotation

Genes annotated directly: acts upstream of or within, IEA (6):
- bglap.S
- bglap2.S
- sulf1.L (sulfatase 1 L homeolog)
- sulf1.S (sulfatase 1 S homeolog)
- sulf2.L (sulfatase 2 L homeolog)
- sulf2.S (sulfatase 2 S homeolog)

Further genes annotated to more specific terms (4):
mmp13l.L, sox9.S, tsku.S, tsku.L

GO term: bone development
The process whose specific outcome is the progression of bone over time, from its formation to the mature structure. Bone is the hard skeletal connective tissue consisting of both mineral and cellular components.
Identifier: GO:0060348
Parent terms: is a animal organ development; part of skeletal system development
Child terms with annotated genes: bone morphogenesis (2); bone growth (3)
